Organism: Homo sapiens
Source: Enrichr library Rummagene kinases
Set type: gene sets mined from supplementary tables of open-access papers
Resource: https://rummagene.com/

Genes (10):
NRG1, NTRK1, NTRK2, NOTCH1, NUP214, NOTCH2, NUTM1, NTRK3, NAB2, NPM1

Gene list: PMC9532579-DataSheet1.xlsx-Table S2-MET MET
Study: PMC9532579
